Organism: Xenopus tropicalis
Source: Gene Ontology annotations
Aspect: biological process
Evidence codes: IMP mutant phenotype

Genes annotated directly (3):
- hps6 (HPS6, biogenesis of lysosomal organelles complex 2 subunit 3): acts upstream of or within, IMP (occurs in epidermis) PMID:27595926
- slc2a7 (solute carrier family 2 member 7): acts upstream of or within, IMP (occurs in pterinosome) PMID:33760303
- tyr (tyrosinase): acts upstream of or within, IMP (occurs in epidermis) PMID:23106502

GO term: pigment metabolic process involved in developmental pigmentation
The chemical reactions and pathways involving biological pigments e.g. melanin, occurring as part of the development of an organ or organism.
Identifier: GO:0043324
Parent terms: is a pigment metabolic process involved in pigmentation; part of developmental pigmentation
